chromosome/plasmid maintenance: abnormal (part 4 of 4)
Saccharomyces cerevisiae S288C, Saccharomyces Genome Database phenotype annotations

The stable maintenance of chromosomes or plasmids.

Child terms with annotated genes: chromosome/plasmid maintenance: abnormal (sodium chloride) (1); chromosome/plasmid maintenance: abnormal (mitomycin C) (1); chromosome/plasmid maintenance: abnormal (nocodazole) (1); chromosome/plasmid maintenance: abnormal (cincreasin) (3); chromosome/plasmid maintenance: abnormal (2-dimethylaminoethyl chloride hydrochloride) (1); chromosome/plasmid maintenance: abnormal (3-(ethoxycarbonyl)psoralen) (1); chromosome/plasmid maintenance: abnormal (mechlorethamine) (1); chromosome/plasmid maintenance: abnormal (methoxsalen) (1); chromosome/plasmid maintenance: abnormal (hydroquinone) (2)

Genes whose perturbation gives this phenotype, continued:
- SIC1 (cyclin-dependent protein serine/threonine kinase inhibiting protein SIC1): null, homozygous diploid, diploid bimater (BiM) assay, increased frequency of mitotic chromosome loss PMID:16157669; null, classical genetics, a-like faker (ALF) assay, indicative of chromosome instability (CIN); high confidence set; 2- to 80-fold increase relative to  PMID:17360454; null, homozygous diploid, diploid bimater (BiM) assay, indicative of chromosome instability (CIN); high confidence set; >= 5-fold increase over wildtype PMID:17360454; 2 more
- SIN3 (transcriptional regulator SIN3): null, classical genetics, increased frequency of gross chromosomal rearrangements; chromosomal instability is due to the accum PMID:22195970
- SIP3: null, large-scale survey, originless fragment maintenance (Ofm) phenotype PMID:21151954
- SIR2: null, classical genetics, increased chromosome XII instability; 6% of DNA with DNA breaks PMID:24333410
- SKN7: null, homozygous diploid, loss of heterozygosity at the SAM2 locus increased 6-20 fold, and at MET15 and MAT increased 2-6 fol PMID:18562670
- SKT5: null, large-scale survey, originless fragment maintenance (Ofm) phenotype PMID:21151954
- SLD2: reduction of function, systematic mutation set, gross-chromosomal rearrangement (GCR) assay, indicative of chromosome instability (CIN); metascore strong (single hit) PMID:21552543
- SLD5: conditional, homozygous diploid, diploid bimater (BiM) assay | elevated temperature (30 °C - , indicative of chromosome instability (CIN) PMID:18439903; conditional, large-scale survey, a-like faker (ALF) assay | semi-permissive temperature, indicative of chromosome instability (CIN); metascore strong (multiple hit) PMID:21552543
- SLD7: conditional, large-scale survey, a-like faker (ALF) assay | semi-permissive temperature, indicative of chromosome instability (CIN); metascore strong (multiple hit) PMID:21552543
- SLI15 (Sli15p): null, homozygous diploid, diploid bimater (BiM) assay, increased frequency of mitotic chromosome loss PMID:16157669
- SLK19: null, homozygous diploid, diploid bimater (BiM) assay, increased frequency of mitotic chromosome loss PMID:16157669
- SLX5: null, classical genetics, gross chromosomal rearrangements increased by at least 10-fold relative to wildtype PMID:17696614; null, homozygous diploid, loss of heterozygosity at MET15, SAM2 and MAT loci increased 20-fold or greater PMID:18562670
- SLX8: null, homozygous diploid, diploid bimater (BiM) assay, indicative of chromosome instability (CIN); high confidence set; >= 5-fold increase over wildtype PMID:17360454; null, classical genetics, gross chromosomal rearrangements increased by at least 10-fold relative to wildtype PMID:17696614; null, homozygous diploid, loss of heterozygosity at MET15, SAM2 and MAT loci increased 20-fold or greater PMID:18562670
- SMC1: conditional, classical genetics, permissive temperature (30°C), 50-fold increase in the rate of loss of a marked chr III; minor reduction (reduced from ~94% to 85%) PMID:8276886; reduction of function, classical genetics, dramatic reduction in the mitotic stability of CEN-containing circular minichromosomes; stability of PMID:8276886; reduction of function, classical genetics, 10-fold or greater rate of minichromosome nondisjunction compared to wt including CEN-, ars1- and 2μ PMID:3940061; 1 more
- SMC5: conditional, large-scale survey, gross-chromosomal rearrangement (GCR) assay | semi-permissiv, indicative of chromosome instability (CIN); metascore not determined PMID:21552543
- SMC6: conditional, large-scale survey, gross-chromosomal rearrangement (GCR) assay | semi-permissiv, indicative of chromosome instability (CIN); metascore weak (multiple hit) PMID:21552543
- SMP3: conditional, large-scale survey, gross-chromosomal rearrangement (GCR) assay | semi-permissiv, indicative of chromosome instability (CIN); metascore not determined PMID:21552543
- SNO1: null, classical genetics, a-like faker (ALF) assay, indicative of chromosome instability (CIN); high confidence set; 2- to 80-fold increase relative to  PMID:17360454; null, homozygous diploid, diploid bimater (BiM) assay, indicative of chromosome instability (CIN); high confidence set; 2-fold increase over wildtype PMID:17360454
- SNU114: reduction of function, systematic mutation set, gross-chromosomal rearrangement (GCR) assay, indicative of chromosome instability (CIN); metascore weak (multiple hit) PMID:21552543
- SNU23: conditional, large-scale survey, a-like faker (ALF) assay | semi-permissive temperature, indicative of chromosome instability (CIN); metascore not determined PMID:21552543
- SOD1: misexpression, classical genetics, increased DNA damage as evidenced by Comet and TUNEL assays PMID:24647101; null, classical genetics, increased DNA damage as evidenced by Comet and TUNEL assays PMID:24647101
- SOP4: null, large-scale survey, originless fragment maintenance (Ofm) phenotype PMID:21151954
- SOV1: null, classical genetics, a-like faker (ALF) assay, indicative of chromosome instability (CIN); high confidence set; 2- to 80-fold increase relative to  PMID:17360454
- SPC110 (Spc110p): conditional, large-scale survey, a-like faker (ALF) assay | semi-permissive temperature, indicative of chromosome instability (CIN); metascore strong (multiple hit) PMID:21552543
- SPC34 (Spc34p): reduction of function, systematic mutation set, gross-chromosomal rearrangement (GCR) assay, indicative of chromosome instability (CIN); metascore weak (multiple hit) PMID:21552543
- SPC97: conditional, large-scale survey, a-like faker (ALF) assay | semi-permissive temperature, indicative of chromosome instability (CIN); metascore not determined PMID:21552543
- SPC98: conditional, large-scale survey, a-like faker (ALF) assay | semi-permissive temperature, indicative of chromosome instability (CIN); metascore strong (multiple hit) PMID:21552543
- SPE1: null, large-scale survey, originless fragment maintenance (Ofm) phenotype PMID:21151954
- SPO21: null, homozygous diploid, diploid bimater (BiM) assay, increased frequency of mitotic chromosome loss PMID:16157669
- SPT10: null, homozygous diploid, diploid bimater (BiM) assay, increased frequency of mitotic chromosome loss PMID:16157669
- SPT16: conditional, large-scale survey, gross-chromosomal rearrangement (GCR) assay | semi-permissiv, indicative of chromosome instability (CIN); metascore not determined PMID:21552543
- SPT2: null, classical genetics, a-like faker (ALF) assay, indicative of chromosome instability (CIN); high confidence set; 2- to 80-fold increase relative to  PMID:17360454; null, homozygous diploid, diploid bimater (BiM) assay, indicative of chromosome instability (CIN); high confidence set; 2-fold increase over wildtype PMID:17360454; overexpression, classical genetics, increased gross chromosomal rearrangement PMID:19057669
- SPT21: null, homozygous diploid, diploid bimater (BiM) assay, increased frequency of mitotic chromosome loss PMID:16157669; null, classical genetics, a-like faker (ALF) assay, indicative of chromosome instability (CIN); high confidence set; 2- to 80-fold increase relative to  PMID:17360454; null, homozygous diploid, diploid bimater (BiM) assay, indicative of chromosome instability (CIN); high confidence set; >= 5-fold increase over wildtype PMID:17360454
- SPT8 (SAGA complex subunit SPT8): null, large-scale survey, originless fragment maintenance (Ofm) phenotype PMID:21151954
- SRO7: null, classical genetics, a-like faker (ALF) assay, indicative of chromosome instability (CIN); high confidence set; 2- to 80-fold increase relative to  PMID:17360454; null, homozygous diploid, diploid bimater (BiM) assay, indicative of chromosome instability (CIN); high confidence set; 2-fold increase over wildtype PMID:17360454
- SRP54: conditional, large-scale survey, a-like faker (ALF) assay | semi-permissive temperature, indicative of chromosome instability (CIN); metascore not determined PMID:21552543
- SRS2: null, classical genetics, a-like faker (ALF) assay, indicative of chromosome instability (CIN); high confidence set; 2- to 80-fold increase relative to  PMID:17360454; null, homozygous diploid, diploid bimater (BiM) assay, indicative of chromosome instability (CIN); high confidence set; 3-fold increase over wildtype PMID:17360454; null, classical genetics, increased frequency of crossovers PMID:31142613
- SSE1: null, homozygous diploid, diploid bimater (BiM) assay, increased frequency of mitotic chromosome loss PMID:16157669
- SSN2: null, classical genetics, increased frequency of gross chromosomal rearrangements; chromosomal instability is due to the accum PMID:22195970
- SSZ1: null, classical genetics, a-like faker (ALF) assay, indicative of chromosome instability (CIN); high confidence set; 2- to 80-fold increase relative to  PMID:17360454; null, homozygous diploid, diploid bimater (BiM) assay, indicative of chromosome instability (CIN); high confidence set; 2-fold increase over wildtype PMID:17360454
- SWC3: null, classical genetics, a-like faker (ALF) assay, indicative of chromosome instability (CIN); high confidence set; 2- to 80-fold increase relative to  PMID:17360454; null, homozygous diploid, diploid bimater (BiM) assay, indicative of chromosome instability (CIN); high confidence set; 3-fold increase over wildtype PMID:17360454
- SWC4: conditional, classical genetics, a-like faker (ALF) assay | elevated temperature (30 °C - 37 , indicative of chromosome instability (CIN) PMID:18439903; conditional, homozygous diploid, diploid bimater (BiM) assay | elevated temperature (30 °C - , indicative of chromosome instability (CIN) PMID:18439903; conditional, large-scale survey, a-like faker (ALF) assay | semi-permissive temperature, indicative of chromosome instability (CIN); metascore weak (single hit) PMID:21552543; 1 more
- SWC5: null, homozygous diploid, diploid bimater (BiM) assay, increased frequency of mitotic chromosome loss PMID:16157669
- SWI5: null, large-scale survey, originless fragment maintenance (Ofm) phenotype PMID:21151954
- TAF1: conditional, large-scale survey, gross-chromosomal rearrangement (GCR) assay | semi-permissiv, indicative of chromosome instability (CIN); metascore weak (multiple hit) PMID:21552543
- TAF4: reduction of function, systematic mutation set, gross-chromosomal rearrangement (GCR) assay, indicative of chromosome instability (CIN); metascore strong (multiple hit) PMID:21552543
- TAF5: conditional, large-scale survey, gross-chromosomal rearrangement (GCR) assay | semi-permissiv, indicative of chromosome instability (CIN); metascore weak (multiple hit) PMID:21552543
- TAF7: reduction of function, systematic mutation set, gross-chromosomal rearrangement (GCR) assay, indicative of chromosome instability (CIN); metascore strong (multiple hit) PMID:21552543
- TAH11: conditional, large-scale survey, gross-chromosomal rearrangement (GCR) assay | semi-permissiv, indicative of chromosome instability (CIN); metascore not determined PMID:21552543
- TBF1: conditional, large-scale survey, a-like faker (ALF) assay | semi-permissive temperature, indicative of chromosome instability (CIN); metascore not determined PMID:21552543
- TDH2: null, homozygous diploid, diploid bimater (BiM) assay, increased frequency of mitotic chromosome loss PMID:16157669
- TEL1: null, classical genetics, defective telomere localization to the nuclear periphery; during G1 phase but not during S phase PMID:19001125
- TEL2: conditional, large-scale survey, a-like faker (ALF) assay | semi-permissive temperature, indicative of chromosome instability (CIN); metascore weak (single hit) PMID:21552543
- TEM1: conditional, large-scale survey, gross-chromosomal rearrangement (GCR) assay | semi-permissiv, indicative of chromosome instability (CIN); metascore not determined PMID:21552543
- TFC1: conditional, large-scale survey, gross-chromosomal rearrangement (GCR) assay | semi-permissiv, indicative of chromosome instability (CIN); metascore not determined PMID:21552543
- THP1: null, classical genetics, a-like faker (ALF) assay, indicative of chromosome instability (CIN); high confidence set; 2- to 80-fold increase relative to  PMID:17360454; null, homozygous diploid, diploid bimater (BiM) assay, indicative of chromosome instability (CIN); high confidence set; 4-fold increase over wildtype PMID:17360454
- THP2 (Thp2p): null, classical genetics, a-like faker (ALF) assay, indicative of chromosome instability (CIN); high confidence set; 2- to 80-fold increase relative to  PMID:17360454
- TOF1: null, homozygous diploid, diploid bimater (BiM) assay, increased frequency of mitotic chromosome loss PMID:16157669; null, classical genetics, a-like faker (ALF) assay, indicative of chromosome instability (CIN); high confidence set; 2- to 80-fold increase relative to  PMID:17360454; null, homozygous diploid, diploid bimater (BiM) assay, indicative of chromosome instability (CIN); high confidence set; >= 5-fold increase over wildtype PMID:17360454
- TOM22: conditional, large-scale survey, a-like faker (ALF) assay | semi-permissive temperature, indicative of chromosome instability (CIN); metascore weak (multiple hit) PMID:21552543
- TOP1 (DNA topoisomerase 1): null, classical genetics, physical alteration of rRNA-encoding DNA array in exponentially-growing cultures; stationary-phase c PMID:8395051; reduction of function, classical genetics, physical alteration of rRNA-encoding DNA array in both exponentially-growing and stationary-phase cu PMID:8395051; null, homozygous diploid, diploid bimater (BiM) assay, increased frequency of mitotic chromosome loss PMID:16157669; 1 more
- TOP3 (DNA topoisomerase 3): null, classical genetics, a-like faker (ALF) assay, indicative of chromosome instability (CIN); high confidence set; 2- to 80-fold increase relative to  PMID:17360454; null, homozygous diploid, diploid bimater (BiM) assay, indicative of chromosome instability (CIN); high confidence set; >= 5-fold increase over wildtype PMID:17360454; null, classical genetics PMID:17571075
- TPI1: reduction of function, systematic mutation set, gross-chromosomal rearrangement (GCR) assay, indicative of chromosome instability (CIN); metascore strong (single hit) PMID:21552543
- TPN1: null, classical genetics, gross chromosomal rearrangements increased by at least 10-fold relative to wildtype PMID:17696614
- TRS23: conditional, classical genetics, a-like faker (ALF) assay | elevated temperature (30 °C - 37 , indicative of chromosome instability (CIN) PMID:18439903; conditional, homozygous diploid, diploid bimater (BiM) assay | elevated temperature (30 °C - , indicative of chromosome instability (CIN) PMID:18439903
- TSA1: null, classical genetics, increased rate of gross-chromosomal rearrangement (GCR), indicative of genome instability; 7-fold re PMID:15184655; null, classical genetics, a-like faker (ALF) assay, indicative of chromosome instability (CIN); high confidence set; 2- to 80-fold increase relative to  PMID:17360454; null, homozygous diploid, diploid bimater (BiM) assay, indicative of chromosome instability (CIN); high confidence set; 4-fold increase over wildtype PMID:17360454
- TTI1: conditional, large-scale survey, a-like faker (ALF) assay | semi-permissive temperature, indicative of chromosome instability (CIN); metascore weak (single hit) PMID:21552543
- TUB2: conditional, classical genetics, semi-permissive temperature (20°C), moderate minichromosome maintenance defect; no ARS specificity with similar loss/generation for ARS1 PMID:1421579
- TUB4: conditional, classical genetics, permissive temperature (30°C), increased chromosome loss in 50% of cells at 30 deg C and 74% of cells at 33 deg C PMID:8707827
- UBC9 (E2 SUMO-conjugating protein UBC9): conditional, large-scale survey, a-like faker (ALF) assay | semi-permissive temperature, indicative of chromosome instability (CIN); metascore strong (multiple hit) PMID:21552543; conditional, large-scale survey, gross-chromosomal rearrangement (GCR) assay | semi-permissiv, indicative of chromosome instability (CIN); metascore strong (multiple hit) PMID:21552543
- UBP3: null, large-scale survey, originless fragment maintenance (Ofm) phenotype PMID:21151954
- UBR1: null, homozygous diploid, diploid bimater (BiM) assay, indicative of chromosome instability (CIN); high confidence set; 3-fold increase over wildtype PMID:17360454
- UFO1: null, classical genetics, increased rate of gross-chromosomal rearrangement (GCR), indicative of genome instability; 74-fold r PMID:15184655
- UPS1: null, classical genetics, a-like faker (ALF) assay, indicative of chromosome instability (CIN); high confidence set; 2- to 80-fold increase relative to  PMID:17360454; null, homozygous diploid, diploid bimater (BiM) assay, indicative of chromosome instability (CIN); high confidence set; 2-fold increase over wildtype PMID:17360454
- URA6: conditional, large-scale survey, gross-chromosomal rearrangement (GCR) assay | semi-permissiv, indicative of chromosome instability (CIN); metascore not determined PMID:21552543
- UTP21: reduction of function, systematic mutation set, gross-chromosomal rearrangement (GCR) assay, indicative of chromosome instability (CIN); metascore weak (single hit) PMID:21552543
- UTP6: conditional, large-scale survey, a-like faker (ALF) assay | semi-permissive temperature, indicative of chromosome instability (CIN); metascore not determined PMID:21552543
- VID22: null, classical genetics, a-like faker (ALF) assay, indicative of chromosome instability (CIN); high confidence set; 2- to 80-fold increase relative to  PMID:17360454; null, homozygous diploid, diploid bimater (BiM) assay, indicative of chromosome instability (CIN); high confidence set; 4-fold increase over wildtype PMID:17360454; null, classical genetics, chromosomal aberrations detected in 8/11 clones using PFGE, including entire chromosomal duplication PMID:34871443; 1 more
- VIK1: null, homozygous diploid, increased mitotic chromosome loss PMID:11729143; null, homozygous diploid, diploid bimater (BiM) assay, increased frequency of mitotic chromosome loss PMID:16157669
- VIP1: null, homozygous diploid, diploid bimater (BiM) assay, increased frequency of mitotic chromosome loss PMID:16157669
- VPH2: null, large-scale survey, originless fragment maintenance (Ofm) phenotype PMID:21151954
- WHI4: null, large-scale survey, originless fragment maintenance (Ofm) phenotype PMID:21151954
- WHI5: null, homozygous diploid, diploid bimater (BiM) assay, increased frequency of mitotic chromosome loss PMID:16157669
- WSS1 (metalloendopeptidase WSS1): null, classical genetics, a-like faker (ALF) assay, indicative of chromosome instability (CIN); high confidence set; 2- to 80-fold increase relative to  PMID:17360454; null, classical genetics, gross chromosomal rearrangements increased by at least 10-fold relative to wildtype PMID:17696614; null, homozygous diploid, loss of heterozygosity at the MET15 and SAM2 loci increased 20-fold or greater, and at MAT increased PMID:18562670
- XRN1: null, homozygous diploid, diploid bimater (BiM) assay, increased frequency of mitotic chromosome loss PMID:16157669
- XRS2: null, classical genetics, a-like faker (ALF) assay, indicative of chromosome instability (CIN); high confidence set; 2- to 80-fold increase relative to  PMID:17360454; null, homozygous diploid, diploid bimater (BiM) assay, indicative of chromosome instability (CIN); high confidence set; >= 5-fold increase over wildtype PMID:17360454; null, homozygous diploid, loss of heterozygosity at MET15, SAM2 and MAT loci increased 20-fold or greater PMID:18562670
- YAF9: null, homozygous diploid, diploid bimater (BiM) assay, increased frequency of mitotic chromosome loss PMID:16157669
- YBL055C (3'-5'-exodeoxyribonuclease): null, classical genetics, TUNEL assay; increased apoptotic DNA fragmentation PMID:15657035
- YBP2: null, homozygous diploid, diploid bimater (BiM) assay, indicative of chromosome instability (CIN); high confidence set; 4-fold increase over wildtype PMID:17360454
- YBR099C: null, classical genetics, a-like faker (ALF) assay, indicative of chromosome instability (CIN); high confidence set; 2- to 80-fold increase relative to  PMID:17360454; null, homozygous diploid, diploid bimater (BiM) assay, indicative of chromosome instability (CIN); high confidence set; >= 5-fold increase over wildtype PMID:17360454; null, large-scale survey, originless fragment maintenance (Ofm) phenotype PMID:21151954
- YBR113W: null, classical genetics, a-like faker (ALF) assay, indicative of chromosome instability (CIN); high confidence set; 2- to 80-fold increase relative to  PMID:17360454
- YCG1 (condensin subunit YCG1): conditional, classical genetics, nitrogen starvation | elevated temperature (37°C), no rDNA condensation PMID:17203076
- YCS4: conditional, classical genetics, nitrogen starvation | elevated temperature (37°C), no rDNA condensation PMID:17203076
- YDL162C: null, classical genetics, a-like faker (ALF) assay, indicative of chromosome instability (CIN); high confidence set; 2- to 80-fold increase relative to  PMID:17360454; null, homozygous diploid, diploid bimater (BiM) assay, indicative of chromosome instability (CIN); high confidence set; >= 5-fold increase over wildtype PMID:17360454
- YDR278C: null, large-scale survey, originless fragment maintenance (Ofm) phenotype PMID:21151954
- YDR290W: null, classical genetics, a-like faker (ALF) assay, indicative of chromosome instability (CIN); high confidence set; 2- to 80-fold increase relative to  PMID:17360454
- YDR433W: null, homozygous diploid, diploid bimater (BiM) assay, increased frequency of mitotic chromosome loss PMID:16157669
- YER046W-A: null, large-scale survey, originless fragment maintenance (Ofm) phenotype PMID:21151954
- YGR064W: null, classical genetics, a-like faker (ALF) assay, indicative of chromosome instability (CIN); high confidence set; 2- to 80-fold increase relative to  PMID:17360454
- YHL005C: null, large-scale survey, originless fragment maintenance (Ofm) phenotype PMID:21151954
- YHR020W: conditional, classical genetics, a-like faker (ALF) assay | elevated temperature (30 °C - 37 , indicative of chromosome instability (CIN) PMID:18439903; conditional, homozygous diploid, diploid bimater (BiM) assay | elevated temperature (30 °C - , indicative of chromosome instability (CIN) PMID:18439903
- YJL007C: null, classical genetics, a-like faker (ALF) assay, indicative of chromosome instability (CIN); high confidence set; 2- to 80-fold increase relative to  PMID:17360454; null, homozygous diploid, diploid bimater (BiM) assay, indicative of chromosome instability (CIN); high confidence set; >= 5-fold increase over wildtype PMID:17360454
- YKE2: null, homozygous diploid, diploid bimater (BiM) assay, increased frequency of mitotic chromosome loss PMID:16157669
- YKL053W: null, homozygous diploid, diploid bimater (BiM) assay, indicative of chromosome instability (CIN); high confidence set; 3-fold increase over wildtype PMID:17360454
- YLR235C: null, classical genetics, a-like faker (ALF) assay, indicative of chromosome instability (CIN); high confidence set; 2- to 80-fold increase relative to  PMID:17360454; null, homozygous diploid, diploid bimater (BiM) assay, indicative of chromosome instability (CIN); high confidence set; 3-fold increase over wildtype PMID:17360454
- YLR287C: null, homozygous diploid, diploid bimater (BiM) assay, increased frequency of mitotic chromosome loss PMID:16157669
- YLR374C: null, classical genetics, a-like faker (ALF) assay, indicative of chromosome instability (CIN); high confidence set; 2- to 80-fold increase relative to  PMID:17360454; null, homozygous diploid, diploid bimater (BiM) assay, indicative of chromosome instability (CIN); high confidence set; >= 5-fold increase over wildtype PMID:17360454
- YML009C-A: null, classical genetics, a-like faker (ALF) assay, indicative of chromosome instability (CIN); high confidence set; 2- to 80-fold increase relative to  PMID:17360454
- YML009W-B: null, classical genetics, a-like faker (ALF) assay, indicative of chromosome instability (CIN); high confidence set; 2- to 80-fold increase relative to  PMID:17360454
- YNL140C: null, classical genetics, a-like faker (ALF) assay, indicative of chromosome instability (CIN); high confidence set; 2- to 80-fold increase relative to  PMID:17360454
- YOL014W: null, homozygous diploid, diploid bimater (BiM) assay, increased frequency of mitotic chromosome loss PMID:16157669
- YOR024W: null, classical genetics, a-like faker (ALF) assay, indicative of chromosome instability (CIN); high confidence set; 2- to 80-fold increase relative to  PMID:17360454; null, homozygous diploid, diploid bimater (BiM) assay, indicative of chromosome instability (CIN); high confidence set; 4-fold increase over wildtype PMID:17360454; null, large-scale survey, originless fragment maintenance (Ofm) phenotype PMID:21151954
- YOR300W: null, classical genetics, a-like faker (ALF) assay, indicative of chromosome instability (CIN); high confidence set; 2- to 80-fold increase relative to  PMID:17360454
- YTA7: null, classical genetics, a-like faker (ALF) assay, indicative of chromosome instability (CIN); high confidence set; 2- to 80-fold increase relative to  PMID:17360454; null, homozygous diploid, diploid bimater (BiM) assay, indicative of chromosome instability (CIN); high confidence set; 4-fold increase over wildtype PMID:17360454
- ZIP1: null, classical genetics, gross chromosomal rearrangements increased by at least 10-fold relative to wildtype PMID:17696614

Further genes annotated to more specific terms (4):
- HOG1 (mitogen-activated protein kinase HOG1)
- ISC1 (inositol phosphosphingolipid phospholipase)
- RNR4 (ribonucleotide-diphosphate reductase subunit RNR4)
- SWE1 (tyrosine protein kinase SWE1)
